# U6 snRNA (adenine(43)-N6)-methyltransferase activity

Organism: Gallus gallus
Source: Gene Ontology annotations
Aspect: molecular function
Evidence codes: IBA biological aspect of ancestor; IEA electronic annotation; ISS sequence or structural similarity

Catalysis of the reaction: adenosine in U6 snRNA + S-adenosyl-L-methionine = H+ + N(6)-methyladenosine in U6 snRNA + S-adenosyl-L-homocysteine.

Genes annotated directly (1):
- METTL16 (methyltransferase like 16): enables, IBA; IEA; ISS

Identifier: GO:0120048
Synonyms: U6 snRNA m(6)A methyltransferase activity
Parent terms: is a snRNA methyltransferase activity
